Organism: Macaca mulatta
Source: Gene Ontology annotations
Aspect: cellular component
Evidence codes: IBA biological aspect of ancestor; IEA electronic annotation

Genes annotated directly (2):
- CEBPB (CCAAT enhancer binding protein beta): part of, IEA
- DDIT3 (DNA damage inducible transcript 3): part of, IEA; IBA

GO term: CHOP-C/EBP complex
A heterodimeric protein complex that is composed of the transcription factor CHOP (GADD153) and a member of the C/EBP family of transcription factors.
Identifier: GO:0036488
Synonyms: CHOP-C/EBP dimer; CHOP-C/EBP heterodimer; GADD153-C/EBP complex
Parent terms: is a RNA polymerase II transcription regulator complex
